Organism: Mus musculus
Source: Mouse Genome Informatics, Mammalian Phenotype annotations of single-gene genotypes

Genes whose perturbation gives this phenotype (1):
- Ift88 (intraflagellar transport 88): Ift88<Tg737Rpw>/Ift88<Tg737Rpw> PMID:11773599

Phenotype: absent oval cells
absence of adult liver-specific stem cells; a blast-like cell capable of self renewal and multipotent differentiation, the oval cell is capable of differentiating into mature hepatocytes or cholangiocytes
Identifier: MP:0010041
Synonyms: aabsent LPCs; absent adult liver progenitor cells; absent hepatic oval cells
Parent terms: is a abnormal oval cell morphology
